GO term: granum assembly
Species: Arabidopsis thaliana
Database: Gene Ontology annotations
Description: A process that is carried out at the cellular level which results in the assembly of a granum. A granum is a distinct stack of lamellae seen within chloroplasts.
Identifier: GO:0090391
Synonyms: grana formation
Parent terms: is a cellular component assembly; part of chloroplast organization
Aspect: biological process
Evidence codes: IBA biological aspect of ancestor; IEA electronic annotation; IMP mutant phenotype

Genes annotated directly (5):
- AT5G08050 (wiskott-aldrich syndrome family protein, putative (DUF1118)): acts upstream of or within, IMP PMID:27600538
- AT1G28530 (deneddylase): acts upstream of or within, IMP PMID:24663344
- PSI-P (photosystem I P subunit): acts upstream of or within, IMP PMID:23839788
- AT4G01150 (CURVATURE THYLAKOID 1A-like protein): acts upstream of or within, IMP PMID:23839788
- GDC1 (Ankyrin repeat family protein): acts upstream of or within, IMP PMID:21098677 | involved in, IEA; IBA
